decreased primary amine oxidase activity
Schizosaccharomyces pombe, PomBase single-locus phenotype annotations

A molecular function phenotype in which the observed rate of primary amine oxidase activity is decreased.

Identifier: FYPO:0003073
Synonyms: reduced primary amine oxidase activity
Parent terms: is a decreased catalytic activity; is a abnormal primary amine oxidase activity

Genes whose perturbation gives this phenotype (4):
- atx1 (Cu chaperone Atx1): atx1delta (deletion, Enzyme assay data) PMID:18723604
- cao1 (Cu(2+) amine oxidase Cao1): cao1-H456A (amino_acid_mutation, Not assayed or wild type, Enzyme assay data) PMID:18723604
- ctr4 (Cu(2+) transporter complex subunit Ctr4): ctr4delta (deletion, Enzyme assay data) PMID:24569997
- ctr6 (Cu transporter Ctr6): ctr6delta (deletion, Enzyme assay data) PMID:24569997
